MYOG (myogenin)
Homo sapiens, TFLink, small- and large-scale evidence

Targets (1939):
ZNF891, WWTR1, TSTD2, FAM240C, FAM43A, PRPS1, LYSMD4, RNGTT, ZRANB2, GATB, PML, HRC, ALG14, FAM193B, NCBP2L, SERTAD3, HTATIP2, MRPL34, SAMD13, BRCA2, ABCC4, AUTS2, PARP6, RNF150, TMCO4,
TMEM212, TMEM177, M1AP, MRPS28, MARCHF9, STAMBP, DPYSL2, ERBB3, GREB1L, KLHL21, H1-1, LRRIQ3, CDIN1, IGDCC3, RAB18, TNFRSF19, VPS13D, GDF15, KIAA1671, TSPAN14, RAB11FIP2, APOBEC2, MED6, TUBA1B, METTL16,
POU6F1, MPRIP, FBXL7, DGKB, MSH3, NAPB, TLCD4, LEFTY1, CLEC2D, CYB561D1, FBH1, GNAS, PITX2, ENAH, HIF1AN, RALGAPA2, ITIH4, MYBPHL, SRP72, ITGA3, ADCY7, MEST, CARINH, TCF12, YPEL3,
PLB1, DCAF5, THUMPD3, CYTIP, GNA12, CCDC32, SHMT2, MADD, MC2R, ATP8B4, TNNT1, ARID1A, KDM1B, PAXBP1, PDCD10, RTL9, APH1B, MFGE8, VANGL1, MARF1, FMO4, OAZ2, BCO1, ERH, CLDN15,
ACBD5, DISP1, AJUBA, ATP13A5, FGGY, PCNX4, PPP3R1, RINL, GMEB1, CALM2, MYBPC2, TAOK1, ARHGEF7, MAP7D3, EFNA5, CCDC85A, ENOPH1, UROS, HDAC1, JAZF1, CDKL1, FARP2, HTATSF1, AREL1, KRT222,
PCDHB3, PTBP2, MRPL13, DNAJC16, NUMA1, RBM47, UBXN7, ZMYM4, KPNA6, PRR29, PLEKHS1, SLC16A4, HSPA8, FLRT3, ANKUB1, ESF1, TFDP2, TTC29, MED26, PGRMC2, COX16, ATP1B1, NRCAM, POLK, TIAM1,
PSMC6, POPDC2, TXLNG, NRDC, ENOSF1, ABHD2, KLC1, TTC9, HMGB1, CDK7, WAC, SERPINI1, ZBTB38, AKR1B1, NT5C2, SCML4, NUAK1, ARID1B, TTC5, IFIT2, ZBTB14, ATP5MG, SDAD1, POR, ZNF335,
FAAP100, SET, LRRC9, MRPL55, LLGL2, SHROOM2, RMC1, SUN1, PDZRN3, SLC26A4, TIAM2, GSAP, TRIM25, ST6GAL2, USF3, MREG, ZNF618, TPT1, AFG2B, DORIP1, TBX15, SASH1, RCN1, METAP1, MORN5,
TPM2, JPT1, ZNF888, CLPB, MPDZ, MAP3K7, CDC20B, GTPBP2, LETM2, ADAMTS4, LRP6, CSDE1, LAD1, OS9, TAPT1, ZNF689, LRCH1, PRNT, PCLO, LAMB4, ARMC9, DENND1A, FBXL19, BMAL1, FBXO22,
SMAP2, SEC22B, RPA3, DDR1, SLC2A2, CUL5, COPS2, PIK3C3, RMND5A, TEAD1, BBC3, SORCS2, PROK1, HIP1R, C2CD5, COMMD1, SETDB2, ZNF185, ALDH3A2, MBP, TNNT2, SLC25A34, RAD51, SMG1, EMC1,
HDAC3, GPLD1, RAPH1, OSBP, IL22, TMEM245, ZP1, KSR1, HMGN2, DDX47, TM2D3, CLINT1, USF1, TRNAU1AP, CYB5R1, CDIP1, DNAI3, KATNB1, FCF1, PGPEP1L, NUP88, FGD4, APOOL, PJA1, FAM110A,
PIPOX, PEBP4, NFKB1, CRYAB, GTF2E1, ARF3, SLC25A37, UBE2Q2, NECAB3, SPHK1, YEATS2, TSC22D3, TMEM109, KYAT1, CNKSR3, SLC38A6, ICA1L, ADO, CDK2AP1, SUGCT, MYL4, MTMR4, TSPAN33, PACRG, PPP2R5C,
PSD3, FAM174B, TACC1, NME7, TMEM71, TSACC, LGALSL, TTK, WSCD1, MICOS10-NBL1, SERTAD1, USP31, SNCA, TNC, PTCD3, CENPC, UBR4, ZNF548, MPEG1, ZNF235, SERTM1, STAC3, BMF, ZNF773, FSBP,
ARMH4, LETMD1, RHOJ, SCFD1, SELENOW, FOXO3, MBNL1, POLB, CD101, MSS51, FAM107B, ZNF189, ANK1, PLEKHA2, PPP1R14A, PTPN21, TBCA, KDM3A, RBM12B, RIC1, AARSD1, ATP11B, MECOM, SLC7A7, CYRIA,
DES, AZI2, TATDN1, GRAMD1B, OGDH, RAB4B, MYO10, TP63, SDF2, AHCYL2, EYA4, EGF, NRAS, SLC25A18, PLSCR1, RGS12, TMEM252, SVBP, C19orf47, TPCN1, TRABD2A, GRB10, SOD2, ENGASE, BCAR3,
ARID4B, PWWP3A, CNPPD1, ITGA5, NLN, CPSF6, NSMAF, ZNF706, ATXN7, SGTB, MOV10, RP9, CLIP4, PCNA, MRPL1, ATP2B4, WWP2, AIMP1, PDE4DIP, PSMF1, NDST4, BTBD3, HIKESHI, TMEM123, ELAVL2,
KAZN, PRXL2C, POU2AF1, RGS3, NPC1, HHAT, BUB3, NCAM1, TRIM45, ZBTB39, MAST2, TRMT13, SOD3, LANCL2, FNBP1L, HSPB7, PHLDB2, CCDC146, CTIF, PNISR, PLK3, COTL1, CRNKL1, NDUFA1, CCND3,
DCLRE1A, ZNF106, CENPL, CYP1A1, GGA1, SSC5D, DIPK1A, NPAT, PKM, SMOX, CMPK2, DNAJC11, RNF38, SMG6, MCTP2, ELMO1, ZNF217, ERMAP, ARID5B, NRF1, INPP1, SLC46A3, SDC3, DAPK1, STK36,
MDH1, TNK2, BET1, PSIP1, NFIA, MIPOL1, C1QTNF1, SPEG, KANK1, PSMD8, CHI3L2, STARD6, MYO5B, TBL1XR1, CDC42EP3, TRIM75, ST7, CNTLN, TRAPPC2, TUT4, IGLV7-46, GRIN2B, LAMB3, NFATC4, SGPP2,
CORO1C, GIN1, PFN2, FZD2, RBM3, ANKRD13A, ELMOD3, CPSF4, ZNF736, OGT, FAM240B, EFTUD2, RNF103, LTBP1, LIMS1, AADAT, ITSN1, POLR1A, PKD1L1, PPIL1, RGS17, SPATA3, MCM3, ASB18, MMP16,
MLPH, ECM1, P3H2, PDCD1, UNC119B, H2BC4, SEMA3C, BLCAP, CEP57, BPIFB3, RPL18, PPP1R3D, USP5, STXBP5, AKNAD1, ZFYVE9, CEP78, CCNB1IP1, INPP4B, EYA2, RNF186, NHLRC2, VASH2, SPINT2, DICER1,
SCN3B, ZNF512, DENND4A, DOK1, DHX9, TP53BP1, HSD11B1, ABCA4, TLN2, AGBL1, TRGV9, ANGEL2, FXYD6, NRXN3, C5AR1, NOL3, TBC1D17, BCKDHB, SMAD1, LAMA3, HOXB13, JSRP1, BCL11A, STK40, TCAIM,
PACS2, UBN1, SYMPK, MPP7, SPATA18, ABI3BP, AKAP6, LIMA1, COX7C, MB, PSMD10, SMC6, FAT3, ARID3B, PTPRD, SNX7, YBX3, PRPF38A, PTGFRN, MTSS1, PALS2, ARHGAP24, LBH, SMARCA2, HSP90B1,
HDAC9, TMEM51, CYP24A1, MAST4, MRPL11, ZNF300, SMYD1, EGLN2, YIPF3, RBMS3, FAR1, LARP6, ACSL4, ACAD8, SH2D6, CDK5, TEX48, ASAH1, MCM4, L2HGDH, OCC1, MSI1, KATNAL1, TAX1BP1, TBCB,
C1orf122, GFM1, PPM1L, KCTD10, HACD3, LZIC, IFFO1, ADSS1, VEZF1, AHSA1, BLZF1, MDS2, ICE2, SLC19A3, TMEM100, MN1, LRRIQ1, CDK12, TPD52, CALM1, VPS54, GTF3C1, ATP6V1G1, ABCA1, BOC,
CDRT4, ESM1, ZBED3, GSN, RERE, OXSM, LIN54, RASGRP3, SHOC1, CYGB, TTC28, MTBP, LRRC1, CCDC86, CD68, HASPIN, ATXN2, DOCK10, ZBTB18, RAB31, TRAF3IP2, PKD2, ATXN2L, WNT5A, ZNF749,
SUPT6H, SRSF2, WIPF1, CFAP65, XPO1, MEF2A, MECP2, SRGAP2, PVALEF, CEP97, KMT2C, GYS1, CA9, ZNF418, MC3R, SYNPO, EPC2, CLP1, ZEB1, CD59, CUZD1, MAP3K7CL, C11orf52, LAMA4, POPDC3,
TRAPPC12, NLRP3, ZNF668, CLIP1, SUN2, NOXO1, ADAM9, NXPH1, NRP1, SPAG8, PHC2, PDIK1L, DAD1, SLC44A2, LYSMD1, NCK2, HNRNPLL, JPH4, COA5, MRPS22, GLRX5, SDC2, CTPS1, DMTN, DMXL1,
SYNPR, TMPRSS7, RWDD4, MYCBP2, AGO3, INPPL1, BRDT, TTC23, FAM228B, NCSTN, CSGALNACT1, EVL, LRRN4CL, R3HDM1, RGR, BLOC1S2, ACVRL1, NAALADL2, SETD9, TAF9, OBSL1, MFAP3, TM4SF4, YPEL4, EPHA2,
NIPSNAP2, HSD17B7, CDV3, NADK2, TCF7L1, PPP1R18, EHBP1L1, PGAP1, MTMR1, AHI1, RORA, CSF3, MACF1, GOLPH3L, CCDC174, SMIM12, ATG4A, HES6, SELENOS, SC5D, ISY1, MYMX, FXR1, NSUN7, CNIH3,
IMMP2L, CSMD2, CUL3, LMOD3, PRPSAP2, FBXO34, CHSY1, STON2, CTDSP2, PALLD, SLC1A4, FAM107A, KANK4, TM2D1, CDK1, CHRNA1, PPP2R3A, ALPK1, C20orf141, SDF2L1, PRKAG2, EPHX2, GSG1, NOL4, PRMT5,
RAMAC, IGLJ3, CHM, CFAP61, APBB2, EXTL1, SRSF7, POGK, ANXA4, NDNF, EDC4, BCHE, RPS27L, FAP, MCF2L, TRMT5, SMARCE1, ANO3, ASF1A, ARMCX2, CHL1, FAM13A, EMP1, NPL, ACTR2,
ASB4, ST8SIA1, NMI, ARHGAP28, RSKR, C10orf71, RPS23, ZNF395, TSPYL1, PHGDH, SUGT1, AEBP2, ANKS3, CFAP299, VOPP1, TMEM108, DBF4B, RAD17, PCDH7, FAM76B, SYNC, RSL24D1, CYB5B, DHRS7, RABL3,
FOXP2, ERCC1, PDCD6, DYSF, GTF3C5, NR3C1, MINDY1, DLEU1, ZMYND8, ZNF536, NUDT21, COL1A2, TOMM40, SLC1A3, TMEM260, RPL9, TLL2, ECD, MSRB3, NAA50, SRGAP3, SLC2A9, CAMKMT, B4GALNT3, PPM1A,
FIZ1, CHD3, LGALS1, STAG1, KANSL1L, GRHL2, NID1, PDE11A, EYA1, HNRNPA1, THAP10, DNAJC6, ATXN7L1, EGR2, MTG2, PUM1, LRRC8D, OMA1, MAEA, TGFB1I1, TTC7A, DNAJC7, SH3BP5L, BBOX1, TGFBR2,
ARRDC3, PRR5L, KBTBD8, ZNF804B, ZNF862, FDFT1, ZNF219, GABRR1, DEK, DOCK7, HDAC11, FAM185A, ERGIC2, TMEM218, CCNJL, DPYD, DUSP16, ARHGAP9, PDE4D, CIMIP6, MLLT6, SULF1, SYNE1, OGFRL1, THNSL2,
GPC1, FOXP1, METTL18, COASY, PHLDB1, SDCBP, DIDO1, SRP14, NUDT22, PREP, IFT43, CWF19L1, RETREG2, ARV1, CTBS, URI1, AGPS, DDX39A, SBK2, TMEM120B, SPRED2, CNGA3, PON1, RCAN1, ZNF765,
RARA, IWS1, ARSG, BIRC6, HOMEZ, VPS8, NBAS, MRLN, PGBD5, MTA2, HYI, RIOK2, CEP112, BLMH, SLC2A12, COLQ, RELL1, TSPAN19, SNX10, S1PR1, DCTN1, ARHGEF10, MARVELD3, MAP1S, ZNF287,
ATPAF2, CLEC16A, NFRKB, MAPKAPK5, TLR1, C10orf90, LARP7, MOK, CCNI, RPS3, NDUFA8, PHF3, NOAZFP, CSTF2T, RUNX1T1, BEX2, PPARGC1A, ELAPOR1, WHAMM, FAM110B, NAV2, CHST12, SRPK2, VSIR, FUBP1,
ALLC, CLMN, BTN2A1, MYLK3, DCP2, TRIM32, EPHA4, UGT3A1, CCDC121, TEX9, FTCDNL1, SNX12, TM2D2, HPS4, ATP5F1B, CDK15, ERMN, GATAD2B, WDR5B, SPAG6, HSPH1, STN1, NYAP1, ARSB, NUP43,
NOSIP, MYL12A, MYO1B, CCDC141, USP47, SCD5, ZKSCAN3, IGLJ2, SH3TC2, FKBP1B, CRTC2, FN1, ARMCX1, TMEM243, MYEF2, PTK2, EML1, ARHGAP26, C2orf92, NAV1, REEP5, GPR21, ABAT, BANP, STING1,
NPTN, CALCOCO1, PITPNA, XRCC5, SMCHD1, SGIP1, PDCD2, CZIB, SH3TC1, CFHR3, SEC63, NIN, ATL2, PELI1, CALM3, ELP3, COL5A1, ALG9, TTC9C, MCRS1, STYXL2, NCKAP5, YWHAB, RNF25, SGCB,
EIF4A2, VXN, ZNF230, LCA5L, MTCH1, PDP1, PSME3IP1, ANP32A, SV2A, SP2, RNF2, ACAP3, NANP, PHKB, SMYD5, VWC2L, ITGB2, NCALD, FDX1, CNTRL, SAE1, ZC3H13, SREBF1, ASXL2, DDX20,
ZC2HC1C, THUMPD2, TAF10, ZC3H8, TXNL1, CIT, MAP3K20, CPEB4, TRIP11, RBBP4, ITFG1, DUSP19, USP34, USP54, GTF3A, AKAP13, HMGN5, PRKCH, ZRANB3, TXNRD2, ADAM30, FUZ, DESI2, TNRC6B, CAAP1,
SLC51B, RABGAP1, CWC22, KATNIP, UACA, PGGT1B, KLHL20, ANK3, AKT2, FKBP9, VPS37B, MAPK10, NEUROD4, CSNK2B, PURG, WLS, SSUH2, IGLJ5, PRKAR1A, KIAA1217, DCLK1, HNRNPUL1, CFAP221, CHD9, RUFY1,
FKBP1A, MARK4, TNNI3K, TAMM41, GTPBP10, SIAH1, GATM, TRIM62, CMSS1, SEMA3D, FGF1, OXNAD1, GCNT1, CNOT2, UBE2N, GSTA4, FGFR2, TRPT1, ADCY9, ST3GAL5, NLRC5, LINGO1, MRPS27, DNAJC27, EHBP1,
TPM1, ATF4, C1orf105, LRRFIP2, NCEH1, RRAGC, DEFB115, WDPCP, SEMA3A, HGSNAT, CNTN4, GOLPH3, BORCS7-ASMT, SND1, DPY19L1, AMPD1, CLASP2, UBE2V1, CPVL, UGT1A9, DAPK2, MAN2A2, COX11, ZCWPW2, WDR7,
HSPA13, SP110, AGBL4, ACSS1, CXXC5, MBD6, ZNF831, ITGB1, CDCA3, ZEB2, MEGF8, HADHA, SEPTIN11, SPOCK2, ANGPTL1, DIAPH1, RUNDC1, YAP1, SPIDR, MORC4, DGKH, MAD2L2, MCCC2, KRIT1, MSL1,
INTS9, BMI1, CHD6, TIGD2, PLA2G2A, SAMTOR, ABCD3, SHF, RBPJ, NDUFS2, OSBPL10, HABP2, MGP, NPPA, ADGRV1, RNPEP, STK38L, GTF2H2C, GXYLT2, HP1BP3, LURAP1L, SH3YL1, AGBL3, H3-3A, PABPC4,
H2AC6, MIDEAS, GALC, SH3BGRL, FAM161A, TTLL5, PBXIP1, GPATCH4, XPNPEP2, G3BP2, SLC20A1, RXRG, TRIO, BMS1, NAA30, CYP46A1, IMPG1, H2AC18, GBE1, IFI16, C5orf63, COL25A1, PGR, MAT2B, PSEN1,
EMC4, AUH, RAPGEF6, ATP6V1B1, RHBDF1, CAB39L, BCDIN3D, MAFA, UBP1, PPP3CA, CACNB1, PIK3C2B, AFP, KIF1A, PEX26, IL2RG, ZNF490, ANKS6, GBP2, ATP5MC2, ID1, TRAM2, CTSS, MORC2, UNC119,
MNAT1, STARD13, ALDH1A2, CACNA2D4, SETD5, IMPACT, SYNPO2L, GOLGA5, ALG3, ZNF227, ACACB, EHD3, NCOA1, CHRNB1, KHDC4, CPSF3, TTI2, PARVA, MYLK2, PRICKLE4, PLEKHG5, TRIM5, ERF, RAB23, NSMCE2,
MAPK4, EDNRA, MXRA7, TAFA2, HSF4, MAP4K5, ITGB6, CHRNG, TFF3, BRD8, ERICH1, THOC1, PPP6R1, PTPRR, LUC7L3, CLDND2, WDR36, UBE3B, KRT7, MYADM, MGST3, GLIS3, PAFAH2, DCAF11, PCBD2,
DDHD1, TM7SF3, STAT1, TRIM36, NUCB2, KRT6B, GSTM4, TCOF1, H2BC15, RAMP1, TIMP3, CDK6, NCOR1, AMMECR1L, KPNA4, RBM8A, SULF2, CDKL2, DMPK, DOCK9, BZW2, GMDS, CCDC182, CAV3, ATF7IP,
MT2A, BCAT1, TPM3, HGF, SNX24, TIMM10, DZIP1L, RTN4, PLAT, ARMH1, VPS50, RMDN3, TMEM33, TPI1, NAGLU, IL20RB, BCAR1, TACR3, TYW1, DTNA, SYT8, CREB5, TNIP1, ETV5, ATP6AP1L,
P4HB, IGF1R, SHC1, WRNIP1, RRBP1, DOK7, ZNF211, CCDC107, ZHX3, ANLN, HIBCH, TNS1, ATP1A1, CACNA1A, CHN1, PCBP4, EXOC5, IGLV3-19, SLC39A9, GGPS1, AP3M2, SPATA20, LRRC28, PARD3, POLQ,
CENPU, NMT2, KRABD3, PLCB2, MEF2C, DST, GALT, CLGN, TMA16, PREPL, DNHD1, NUP205, GALNTL6, TBC1D10B, TMEM131L, ZSWIM8, MLLT10, SSR3, TBCK, PLEKHO1, ATP6V1A, CCNO, ILKAP, ITIH6, MOB3A,
ATP5PO, SPHK2, USP48, CCDC195, KLF13, ETV1, B3GALT5, AFG1L, SELENOI, ORC4, GON7, RAP2C, MCC, QTMAN, NEK6, AMPD3, TTC32, SH3PXD2B, ZFP36L1, AKAP1, ODF1, TBK1, LRRC34, MICOS10, THEMIS2,
INHA, MARCHF6, SCP2, WASF2, RPL7L1, MTHFD1L, CLDN5, FRMD4B, EID1, STRIP1, ITGA1, ARHGAP6, SCNM1, METTL2A, DAB1, GNE, DYNLL2, LRRC17, FIRRM, ARHGAP22, SSH1, TRAF4, NKAIN1, MEIS2, TLCD4-RWDD3,
PRAG1, PELO, SEC14L1, HM13, ADGRG6, MAP1LC3B2, RCCD1, IFT46, MTUS1, IGF2BP3, MFSD2A, MRPL51, TXNRD1, CEP250, PRKAG3, GJB4, HYCC1, TBC1D1, ARAP1, MFAP4, TOMM7, FREM1, SRM, SLC35B1, BCL2,
MAP2K5, TM6SF2, AFMID, STIM1, HNRNPL, AP2B1, FHL2, SIRAL2, MSGN1, TRAPPC2B, CHD7, PRNP, ZNF407, NOP16, CLN8, ANKRD52, RRAS2, ZMYM3, NAT1, CKS1B, BSCL2, DUSP10, ZSCAN10, ST6GAL1, MAP2K6,
HAO2, CNRIP1, UCN3, NDUFB9, ATF3, LMO7, RAPGEF4, DMD, DTX3, ROBO1, SEMA6A, STK17B, TMEM263, TAGLN3, DHFR, C2orf80, CPED1, NEB, SPATS2L, NFYC, KIF16B, JMJD1C, COX7A2, ZNF45, RUBCN,
PLAGL1, RFX1, ATG4C, PPIP5K2, RNPS1, DEPP1, PTCD1, UNC80, ZNF224, ANXA2, FCRLA, FNTB, NCS1, KCNJ5-AS1, SCLY, CENPH, GPN1, TMEM248, TTN, ZFAT, TSLIG1, PPP2R5B, CAMTA1, C9orf40, C1QA,
ITFG2, SPAST, TRIM55, ZNF800, ASXL1, SNF8, GABBR2, MTPN, VAC14, PAQR3, BCL2L10, PSMB7, PTS, MSL3, NEXN, DIS3L2, PCDH15, MRM3, ARMCX6, CMTR1, PRORP, AKR1B15, FYN, PTGES3L, TM4SF1,
ZNF714, WDR70, FHIP2A, SOX6, PSTPIP1, STAM, DEPDC1B, ANKRD1, TFG, OPA1, ATAT1, NXPE3, TBC1D19, RNF157, ACTA1, GRK3, QDPR, CDK5RAP3, EDA, EXT1, TMCO1, ZNF613, CHN2, LAMB1, RPRD1B,
SULT6B1, HSP90AA1, ATAD3A, TPRA1, RAP1GDS1, VWA5A, ANKRD6, HEPACAM2, MYO18A, SYPL1, MBD5, FEZ2, XIRP2, ZNF207, DYRK2, KMT2D, SMIM19, COMMD6, COG5, RBKS, P2RY1, RFC1, SHROOM3, FERRY3, ALAD,
PHC1, USP32, ZNF510, ZC3H11A, IL1R2, PCNX1, TMEM167B, AP1B1, PBX1, CEP20, ACSL3, CLCNKA, ANK2, SYTL2, CHST10, MLST8, TMSB15B, KRABD2, TPH2, DELEC1, KRAS, LRRC20, C12orf76, SSX2IP, ACSBG1,
NHSL1, SLC11A2, FRYL, MAP3K14, LEF1, CADM2, CHRNA9, PANK2, LRBA, CEP350, MED15, SLC9B1, BIN3, ZNF304, RBFOX1, EPAS1, NOL11, TCF4, PAWR, PCED1A, DDX5, FITM1, CDH22, DNAH9, HABP4,
MCHR1, POLA2, PPP1CA, ZBTB9, SFR1, RUFY3, TTC3, ARRDC4, RHOC, B3GLCT, PSMC3, PSMA3, KIF20A, MARS1, PLCD4, NBL1, SLC38A4, DENND2B, ARHGAP5, MAP4K3, AFAP1, CERCAM, TSN, SLC1A2, KLHL41,
SMYD2, ONECUT2, PSMD3, KIAA0319L, LYPLA1, BMP7, CHCHD3, SMPDL3A, ABCB4, CDC25C, IGLV5-45, PTPRF, SBDS, MTERF2, ABR, IPCEF1, WDR75, CCDC102B, HIGD2A, LSP1, KATNBL1, ZBED8L, S100A10, RBM20, COG8,
C12orf60, PLXNB1, PIGM, LIMCH1, GLRA2, TMT1A, TTC39B, NTRK3, CBLL1, ASB2, FOXL1, RANBP17, PLEKHG2, BNC2, AKT1S1, DDR2, ADAMTS14, BMP2K, ARPP21, EXOC4, FPGT, FRMD3, ESRRG, TMSB15A, KPNB1,
PTPN22, BORCS7, RTKN2, NPEPL1, PTK6, LPCAT3, ZSCAN31, MICAL2, RHEB, ADPGK, CPB1, MYL11, PAMR1, COQ2, UGP2, TSPYL5, RTL3, ALKBH1, DGLUCY, NPLOC4, GLE1, WDR11, EPCIP, SVIL, FMO5,
AREG, GRID2, WDR48, IMPA2, USP2, AIRIM, TNNI1, AOPEP, FOXJ1, NXF1, NDUFA5, NPEPPS, DRC11, CDH7, DDAH2, ETV3, NRIP2, ACOX3, SLC25A43, GRIP1, FOXO4, ZNF91, HIVEP3, PRKCE, ARID3A,
SCMH1, GABRA5, DIS3L, TANC1, SLC9A6, CCT3, PHF7, HOXC4, TTLL4, AGAP3, PLCXD2, SDR39U1, ABCA7, GSKIP, PLPPR1, IL16, AIG1, TMEM88, ZC3H12C, SRGAP1, SLF2, CENPQ, AAK1, SEMG2, NMNAT1,
NBPF1, IGLV1-44, TNKS, FBXO16, ATM, NTN4, UBA5, COPA, NONO, CFAP20DC, WRN, RPL34, CCNH, DOK3, SDE2, FGL2, ETV4, GARS1, DVL3, BEST3, RPUSD3, CNTN6, ACSF3, FILIP1, COMMD9,
GALK2, WBP11, USP17L7, PCID2, RPS14, CUEDC1, STARD10, BMPR1B, EXTL3, ILK, TTF1, TET2, CCNG2, BATF2, CCDC136, RNF167, SFPQ, ASAP1, LRRC30, PKN1, SETD4, ACTN1, ANXA5, MFSD11, SSTR5,
LIMK2, SEMG1, AQP1, STIL, EML5, PLAC1, SRSF11, TVP23B, FBXW11, COXFA4, GPR19, CDC42SE1, TMEM86A, DESI1, FAM131A, FBF1, AFF1, CHD4, RASAL2, GRHL3, MYCBPAP, CEP162, MCTS1, SEPTIN7, PHYHD1,
MEGF10, LTA4H, IGF1, LRRC49, CEP41, ABCC9, GALNT16, PPP1R21, NFIB, PRPF40B, FAM13C, ILF2, CDC42BPA, FAT1
